Organism: Gallus gallus
Source: Gene Ontology annotations
Aspect: biological process
Evidence codes: IBA biological aspect of ancestor; IEA electronic annotation

Genes annotated directly (4):
- NEFL (neurofilament, light polypeptide): involved in, IEA
- DYNC1H1 (dynein cytoplasmic 1 heavy chain 1): involved in, IBA
- A0A8V0Z6U3: involved in, IBA
- PAFAH1B1 (platelet activating factor acetylhydrolase 1b regulatory subunit 1): involved in, IBA

Further genes annotated to more specific terms (6):
KIF1B, ACTR10L, ACTR10, MAP1A, KIF1A, DLG2

GO term: retrograde axonal transport
The directed movement of organelles or molecules along microtubules from the cell periphery toward the cell body in nerve cell axons.
Identifier: GO:0008090
Synonyms: retrograde axon cargo transport
Parent terms: is a axonal transport
Child terms with annotated genes: retrograde axonal transport of mitochondrion (2); retrograde axonal protein transport (2); retrograde neuronal dense core vesicle transport (2)
